Factor: PRKDC (protein kinase, DNA-activated, catalytic subunit)
Species: Homo sapiens
Database: GTRD 20.06
Method: at least one ChIP-seq meta-cluster of the factor in the promoter, -1000 to +100 bp from the transcription start site

Bound genes (955):
COX6B1, CREB3L3, STT3A-AS1, DNAJC27, HNRNPR, POLR1G, PMEL, ZNF211, ARHGAP19, SDC2, CDK16, ORC2, RGMB, ZNF678, BTBD10, STARD7, NFYC, TOP2A, LTN1, MECP2, ZNF654, PMF1-BGLAP, THUMPD3-AS1, DDX49, LRCH4,
RBM15, SPATC1L, AC022098.4, SCNN1D, ZNF837, CHD8, TPCN1, PDIA6, NR3C2, ANKRD16, PLCD1, OS9, LOC124901449, RFX2, DNM2, SLC2A8, RMI1, ZBTB3, SPAG7, TCF3, NIPAL3, DOHH, DRC10, ADGRB2, ENSG00000268400,
ARL17B, CARS2, CIRBP, RPL6, CFAP157, MTFR2, ZDHHC24, FHIT, ZNF486, ANKS3, DNAJB5-DT, GATAD2B, MYL11, AC123912.1, APBA3, UBP1, TBC1D10B, SP2, OXLD1, PER1, ENSG00000272869, RELCH, UNG, ARHGAP19-SLIT1, HS3ST3B1,
RAB11B-AS1, PGAP2, SPC24, PPP1R13L, CNTNAP1, UBE2C, GLS2, SLC15A4, JUP, METTL14-DT, MFRP, PPP3CA-DT, PDZD7, STPG1, ENSG00000255139, CCDC8, ENSG00000281010, SETD5, PPM1B, MPHOSPH8, GLRX5, GOLPH3L, ING1, RAB40C, ENSG00000283635,
PITX2, LOC100652758, CNOT3, PMS1, SMIM2-AS1, PRADC1, DNAJC14, PLCL1, ATP6AP1-DT, ZNF714, TRAF2, KBTBD3, MEX3C, ZDHHC9, ID2, EHBP1, ENSG00000280177, WBP1, HSPB6, AC117383.1, GLYATL1-AS1, CAND1, OIP5-AS1, TINAGL1, CDR2-DT,
CEP44, OXR1, POLR3K, SFPQ, UBE2S, ENSG00000261242, NEK6, ENSG00000213904, CYP2R1, RPS6KA5, ANKZF1, ORAI3, PABPN1, SNX32, FYN, AMD1, COL5A2, POLR2F-AS1, LINC00642, NR2C2, AC022916.1, SLC25A19, ENSG00000224505, AMER1, NDUFA3,
ENSG00000269110, AC013394.1, AC103724.3, ANKHD1, STARD5, ARL4A, MAP3K11, FKBP14, ZDHHC13, TMEM60, CCNL2, RUVBL1, SSBP3, KRT36, ZNF493, HSPA2, DNAI3, LINC02210, GTPBP6, AC020922.4, IVD, ENSG00000265342, MPZL1, C22orf39, HSPA2-AS1,
PTPRM, SLC39A3, EIF5, NFE2L1, RNF20, AD000671.3, ZNF682, ADAMTS4, UGP2, ENSG00000228404, ACTN1-DT, PRKACA, PCNX3, H2AZ2, ENSG00000261487, UFD1-AS1, ZNF563, ZFYVE21, STXBP5-AS1, TRAF7, COPS7B, TDRKH, SFXN5, ENSG00000236269, AXL,
ATP5F1B, DAZAP2, MON1B, RAB3A, SPRYD3, GBF1, CDR2, FAM222B, COQ7-DT, AP3M2, CHLSN, DCAKD, PDXP, DCAF11, ZNF587B, CTTNBP2NL, EIF1, WBP11, HYCC1, MYH10, KLHL25, ENSG00000260475, ZNF687-AS1, ZBTB20, INMT,
COPE, ZNF174, PXN-AS1, LRRC74B, HIRA, TEPSIN, ENSG00000215146, SLC39A1, NLRP1, ATF7-NPFF, GTPBP1, AFG2B, AC012508.2, XAB2, RFX1, TTLL5, NUP98, LRPPRC, ATP6AP2, DERL2, SBDSP1, NCK1, AC004771.4, H2AJ, KANK3,
TMEM160, PRC1, YIF1A, STIP1, ENSG00000256407, TCTN3, BBX, TMEM53, HAVCR2, MACROD2, AC005759.1, EIF2AK3-DT, ANAPC15, MTMR12, PDP2, PROSER3, LCMT1-AS1, ENSG00000269476, ABHD2, SRGAP2C, DHRS3, TRPS1, AKAP13, IER5L, PLAC9P1,
TP53BP1, AL138762.1, RHPN1, TDRKH-AS1, ACOT8, HSPA5, SRXN1, ENSG00000206145, SUFU, ZSCAN20, PLEKHH2, FAM117A, HNRNPUL1, AL008635.1, TTBK2, RSBN1L, ADAMTSL4, ORMDL1, RAB11B, RELB, ZNF695, GDI2, GLCCI1, PRMT1, NAIF1,
UVRAG, H2AZ2-DT, ZNF626, CYB5A, PHF14, LMAN2, ZNF91, GNAI2, FRMD5, CCR10, RPUSD3, BCAS3, FUT8, ZDHHC5, PCLAF, ZNF436, SNX12, PET100, CDK2AP2, ITK, ZNF691, DRC12, SLC46A3, GRK6, NOL4L-DT,
OTUD5, ZC2HC1C, PPIA, KDM2B, MAP2K3, DBI, PASK, ARID3A, ENSG00000255517, CYB5R5, INMT-MINDY4, LOC105372430, TYW1B, ACTL6A, PKNOX1, MYH9, GATM, PIGN, RPN2, DDX19B, MRPL28, PACSIN2, KCNAB2, MIR638, ANKRD27,
AKAP8L, MACO1, PANK2, ERCC2, C3orf18, ZBTB7B, ZNF154, ZNF552, SKA2, SORT1, SIN3A, LINC02210-CRHR1, SLC25A42, SHKBP1, PHYHIP, WHAMM, ZSWIM3, ETV5, JPT1, ENO1, RAB5B, KMT5A, MEAK7, MTRFR, KMT5C,
TTC23, PTMA, MRPL18, AHI1, FLAD1, NMT1, TARS2, KAT6B, NUBP2, CREB3L4, ZNF814, ANKRD11, AKTIP, FAM120AOS, DNAAF8, GOT1, ARMH1, RBM27-POU4F3, ENSG00000216775, PRPF8, SLFN5, LMTK2, OSBP, ZNF431, ENSA,
EIF2AK3, STX7, KHSRP, ANP32E, GET3, DROSHA, ZNF436-AS1, TRAFD1, AL161756.1, ADGRF3, ALKBH7, BUB3, FAM111B, UPRT, RRBP1, SERTAD2, USP5, ARHGEF1, PJA2, GPR108, ENSG00000197912, MED7, SEPTIN9, PCP4L1, SAMTOR,
ENSG00000225234, ZSWIM1, ENO1-AS1, PPM1K, DCAF15, CENPA, PNKD, FAAP24, SSR4, THAP3, RNF4, ENSG00000267001, GLCE, RHCE, CHAF1A, TLE4, CDCA3, DCAF4, ZSCAN32, PMF1, ZNF519, NFATC2IP, WASF3, SARNP, GTF3C1,
ZNF833P, GYS1, PHTF2, FAM161A, ZNF587, KATNAL2, TCP1, MIR6860, HAPSTR1, ZMYM2, ZNF790-AS1, HNRNPL, MIEF2, ACTN3, ARAF, AC024575.1, ZNF732, MRPL20-AS1, AL358472.4, AKR1D1, FMN1, KDM4A, AAMP, TRIM9, PER2,
VSTM2L, TANGO2, SLC25A28, AP2A1, MTHFD2, STARD3NL, VBP1, ABHD8, C10orf143, ENSG00000176700, PPP2R5A, ZNF418, STX5-DT, GPR158, INHBE, RBM27, STT3A, BPGM, ALKBH5, ENSG00000257379, ENSG00000268750, ENSG00000223734, TMX2, NFE2L1-DT, CHCHD2,
MIR22HG, TMEM161A, PDE6D, SNHG10, ORC6, TIMM44, MAF1, ANKRD54, MRTFA, DOC2A, USF3, LIN37, KANSL1, MROH8, CCNB2, TMEM9, NF2, LINC01535, ZNF680, KRT15, IRF2BP1, RTN4, HMGN5, PRPF40A, CREB3L2,
SIX2, PLEKHA8, ENSG00000166272, CREBRF, INCENP, ZNF100, PPP1R7, CBX5, BRPF3, NLRX1, KIF1B, HDAC11, ARL6IP6, ZNF726, SNORD60, WDR45, GNA15-DT, ZNF143-AS1, KDM6A, GOLIM4, BCKDHA, HMGCS1, ENSG00000267261, ATP6AP1, ZNF141,
SUN2, CAPSL, RPLP0, EIF1AY, ZNF799, NDUFAF8, RNF5, C14orf93, NRXN2, ENSG00000268744, RBM15-AS1, SNHG19, ELMO2, APTR, RNF34, CASTOR1, TRAPPC11, IL11RA, ENSG00000250061, SACK1D, ZNF443, ARHGEF9, AL355001.2, R3HDM1, ZNF143,
ENSG00000230310, ENSG00000259053, HIBADH, FXYD5, NGDN, ENSG00000262879, LINC01572, SP1, ENSG00000214189, CCT7, SESN1, RALGPS1, SCAI, PSMB3, AC073263.2, AHCY, ENSG00000264920, TPM4, BTD, AC011498.1, RTTN, ENSG00000279753, SLC29A3, RUVBL2, ZNF776,
NCK1-DT, CDC23, DYNLRB1, FRYL, ENSG00000196826, PPP2R5E, TOM1L2, CYTH2, WFS1, FBXO24, DCAF7, PNPLA6, SLF2, KDM4B, C1QTNF6, GRPEL1, RNF13, RNU2-17P, IP6K1, ABCB8, ERC2, CGGBP1, FGD5-AS1, ABCA7, RHPN1-AS1,
ENSG00000216331, EFCAB11, COPS4, DNAL4, ZSWIM4, ZNF77, ZNF44, C12orf60, MLH1, HDAC4, C19orf81, PAIP2B, ZBTB38, MED30, TDP1, STAT3, ST6GALNAC6, LITAF, SLC26A2, OTUB2, ZC3H6, ENSG00000130703, RGS9BP, NAXD, XPO1,
GRB2, LCMT1, LETM2, EMC9, RBM39, ERCC1, LOC105274304, C2orf76, TUBB4B, PTPRA, SELENOI, ACYP1, RSPH4A, SAFB, ENSG00000280129, PRR11, ASXL1, GUCY1B1, GADD45B, ZMYM5, HRAS, MTOR, MSL3, NPHP4, PDLIM4,
NLK, ITFG2, BCL2L1, PGPEP1, NONO, ENSG00000280132, AASDHPPT, TMTC4, INPP5B, PCDH10-DT, ZNF823, SLC41A1, AC083880.1, ENSG00000220412, ESR2, LOC124902280, MROH1, HNRNPLL, SETD1A, RNF6, HLTF, ZNF564, ZNF200, AGPAT1, WDR81,
PLIN3, CDC25A, MEGF9, EPB41, TMPOP2, KCTD9, ZRANB3, DRC3, ZDHHC12, MSANTD4, VPS35, ZNF721, AL596094.1, PPFIBP1, CALR, DMPK, DHX38, PRR15, NCOA2, CDCA2, MTHFD1, ZNF689, DDX39A, KXD1, EIF4A1,
AC018653.3, HSPA5-DT, OXSR1, ENSG00000251535, SCAMP2, ORMDL2, SLC37A4, PLS3, MGAT2, FKBP3, PDLIM7, MIR4479, PHYHD1, SIRT1, C5orf22, MED19, PDXP-DT, LINC01972, SPSB3, RAB8A, PTPN1, HPS4, ELN-AS1, GBA1LP, ENSG00000133961,
ARL17A, SLC25A25, COPS3, NXT1, ATF7, ATG9A, ACTN1, CDK5R2, COPZ1, MATCAP1, TUBGCP6, SRPK1, CNOT1, ABCA11P, RUMY2, DNAJC27-AS1, HERPUD1, SIM1, CAPSL-DT, POLRMT, MSMO1, MIR4999, ENSG00000229539, YBX1, DCUN1D4,
HEXIM2, PXMP4, VAMP1, ID2-AS1, PPP3CA, TRIP10, YJU2, HIP1, HACL1, AL138966.2, SP3, KANTR, HGH1, LINC00654, ZNF718, PRR13, RAB40B, MGRN1, TLE1, JPT2, ZNF423, HNRNPAB, RGMB-AS1, TLCD5, SNRNP25,
INTS3, AC013565.3, ENSG00000246982, RPL18A, NFATC4, G3BP1, TSACC, ACTR2, NR6A1, AARS1, HBP1, TGFB1I1, BBS12, PC, TIGD1, CIC, ENSG00000272888, DAPK3, MRPL37, AL158152.2, HDAC4-AS1, SEMA4B, ABCD3, MAF, ANP32A,
FAM76A, RFWD3, PCDH10, ENSG00000264772, ZNF417, TMEM198B, POLR3A, BRCA1, EVI5L, LENG1, EPM2AIP1, CANX, STK11, ARMC6, AC092720.1, ZNF774, METTL14, NRL, ENSG00000258325, TCP11, ERAP1, ENSG00000255507, TOP2B, IFT27, MYH9-DT,
ANAPC5, RAB5C, SWSAP1, PGD, ROGDI, DUSP10, SHARPIN, SLC2A1-DT, ZNF442, TSPAN15, NBR1, HDAC11-AS1, ZSCAN18, GATAD2A, RWDD4, FICD, SLC2A1, OSBPL3, SFXN3, SHFL, TOMM40L, CETN3-AS1, CCNG1, ZNF441, ENSG00000268870,
MED29, NDUFS2, ZNF691-DT, DLGAP5, RBMX, ENSG00000267002, SLC28A2-AS1, TRIM45, GNAS-AS1, TNRC6B, CCDC61, PPM1K-DT, RPL36AL, MAML1, ARVCF, SEL1L2, ZFHX3-AS1, H3C9P, DCTN4, HDGFL2, CEP57, HNRNPA1, TXNRD1-AS1, CCDC137, GOT1-DT,
ANKHD1-DT, TMEM45A, PGAP4, SNORD59A, COQ7, DPM2, XRCC3, CHD6, SRP19, COQ8B, FBH1, LINC00665, ZNF724, MAP3K3, AF129075.2, DIAPH3, ZNF66, AK2, CLSTN3, ZNF492, ENSG00000224786, MCM3, HNRNPK, PLCG1, PWWP2A,
TCERG1, LDLRAP1, EXOSC5, EARS2, ENSG00000261202, TESK2, CTDSP1, RBM4, CCT3, FAM76B, CRYZL1, ZNF555, SEC14L2, ANKHD1-EIF4EBP3, ZNF687, UBFD1, CEP131, DNAJB5, ENSG00000259316, PAF1, ZNF875, LMBR1L, BAZ1B, MDC1, ITSN1,
HNRNPC, LOC105370921, CEP89, CETN3, TMX2-CTNND1
